Relations of Homo sapiens CORO7 in curated interaction databases, through Pathway Commons

CORO7 interacts with AARS2 (BioGRID) [PMID 34079125]; ACTB (BioGRID) [PMID 24768539]; ACTR3 (BioGRID) [PMID 34079125]; AIFM1 (BioGRID) [PMID 34079125]; AKAP1 (BioGRID) [PMID 34079125]; AP1G1 (BioGRID) [PMID 16905771]; AP1M1 (BioGRID) [PMID 16905771]; AP2M1 (BioGRID) [PMID 16905771]; ASB6 (IntAct/BioGRID) [PMID 28514442, 33961781]; ATG16L1 (BioGRID) [PMID 30196744]; AZIN2 (IntAct/BioGRID) [PMID 28514442, 33961781]; BLM (IntAct/BioGRID) [PMID 26496610]; CDC34 (IntAct/BioGRID) [PMID 21130766]; CDC42 (BioGRID) [PMID 27143109]; CFTR (IntAct) [PMID 36012204]; CHMP4A (BioGRID) [PMID 35831314]; CNTF (IntAct/BioGRID) [PMID 28514442, 33961781]; COX8A (BioGRID) [PMID 34079125]; CS (BioGRID) [PMID 34079125]; CUL1 (IntAct/BioGRID) [PMID 21130766]; DAG1 (BioGRID) [PMID 22939629]; DNAJC19 (BioGRID) [PMID 33961781]; DUSP22 (BioGRID) [PMID 28675297]; ELOB (IntAct/BioGRID) [PMID 21130766]; ELOC (IntAct/BioGRID) [PMID 21130766].
CORO7 interacts with EPS15 (BioGRID) [PMID 24768539]; FOXA1 (BioGRID) [PMID 27926873]; HNRNPCL2 (BioGRID) [PMID 33961781]; HSPA1A (BioGRID) [PMID 33961781]; HSPA1B (BioGRID) [PMID 33961781]; HSPA2 (BioGRID) [PMID 33961781]; HSPA7 (BioGRID) [PMID 33961781]; IMMP2L (BioGRID) [PMID 31617661]; JUN (BioGRID) [PMID 24768539]; KLHL20 (IntAct/BioGRID) [PMID 24768539, 26186194, 28514442, 33961781]; LATS1 (BioGRID) [PMID 33162394]; LMBR1L (BioGRID) [PMID 31073040]; MMGT1 (IntAct/BioGRID) [PMID 26496610]; MRPL50 (IntAct/BioGRID) [PMID 26496610]; MYC (BioGRID) [PMID 29467282]; NTRK1 (BioGRID) [PMID 25921289]; OTULINL (BioGRID) [PMID 31056421]; PCBP1 (BioGRID) [PMID 35102251]; PDHA1 (BioGRID) [PMID 34079125]; PLEKHA4 (BioGRID) [PMID 31091453]; PML (BioGRID) [PMID 34795231]; PRKN (BioGRID) [PMID 35256949, 35509820]; PXMP2 (BioGRID) [PMID 34079125]; QKI (BioGRID) [PMID 33961781]; RAB11A (BioGRID) [PMID 37232246].
CORO7 interacts with RBX1 (IntAct/BioGRID) [PMID 21130766]; RIGI (BioGRID) [PMID 32513696]; S100A4 (IntAct/BioGRID) [PMID 26496610]; SAV1 (BioGRID) [PMID 33162394]; SEC62 (BioGRID) [PMID 34079125]; SETD4 (IntAct/BioGRID) [PMID 26496610]; SRC (BioGRID) [PMID 18581049]; STK3 (BioGRID) [PMID 33162394]; THBS3 (IntAct/BioGRID) [PMID 26186194, 28514442, 33961781]; TIPARP (BioGRID) [PMID 35439318]; TOB1 (BioGRID) [PMID 21130766]; TP53 (BioGRID) [PMID 32807901]; TRAP1 (BioGRID) [PMID 34079125]; TRIM67 (BioGRID) [PMID 36215168]; VCP (BioGRID) [PMID 29540532]; WASL (BioGRID) [PMID 27143109]; ZRANB1 (BioGRID) [PMID 24768539].